Organism: Mus musculus
Source: miEAA, miRTarBase mature

microRNAs (2):
- mmu-miR-501-5p
- mmu-miR-362-5p

microRNA set: Slc27a2
